Organism: Homo sapiens
Source: miEAA, NPInter mature

microRNAs (1):
hsa-miR-1226-3p

microRNA set: KIAA1644
